Organism: Homo sapiens
Source: DoRothEA, low-confidence levels D and E
Confidence scale: A (highest, curated) to E (lowest, predicted from motifs or co-expression)

Confidence E, positive mode of regulation (168):
ZNF470, C10orf88, HEATR6, ZNF786, ZNF285, ACTR6, AASDH, HIKESHI, PWWP2A, KBTBD6, NOL8, LYSET, THAP2, ZNF623, ZNF14, ZNF234, PGBD2, RBBP5, WDR5B, ZBED8L, ZC3H10, ZNF502, EXD2, ZNF74, TTI2,
ZNF202, TMEM260, KCTD6, ZNF420, PIP4K2B, ZFP90, ZNF354A, ZNF613, ZNF816, C9orf40, IPO11, RESF1, ZNF582, SUPT20H, LMAN2L, OTUD3, ZNF112, TUBGCP4, PYGO2, PCID2, ATG4C, C19orf44, CCDC142, ZNF2, MTRFR,
SUGT1, TASOR, CHTOP, ZNF569, RUFY1, ZBTB40, METTL4, ZNF132, GEMIN6, ZNF32, THNSL1, ZNF835, ZNF41, TRIM68, MED7, TAF1A, JRK, ZFP62, ZNF594, C2orf42, ERCC4, PAXIP1, ZNF585B, ZNF576, ANKRD46,
TEFM, NARS2, ZNF781, PCGF1, METTL18, TRIM65, ZNF181, ZNF322, ZSCAN21, BMI1, KCTD21, TIGD7, RIC8B, KRABD4, EXOSC3, HP1BP3, SAYSD1, ZNF443, TRMT1L, CEP78, ZNF485, UTP14C, ZC3H11A, INTS8, ZFP3,
CCDC127, THAP1, VPS50, ZNF480, MTNAP1, CEP19, ZNF626, ZSWIM3, THAP9, ZFP82, HSPA1L, TRMT10A, ZNF691, SCYL3, MED17, ZNF225, TUBD1, BTRC, CRIPT, TBCCD1, SNAPC3, MKKS, SENP8, LIG4, WDR89,
PGBD4, CASP8AP2, ZFP37, KBTBD7, JRKL, DCAF17, NMNAT1, TMEM170A, CHMP7, MTERF1, ZNF180, ZKSCAN5, RBM22, GOLGA1, RMI1, ARFIP1, COG2, TFCP2, ZSCAN26, TAF5, ZNF253, MAP3K4, PLPBP, ZSCAN20, MRPS31,
ZNF605, ZSCAN22, MSANTD4, ZNF527, BET1, MTO1, GIN1, NUP42, BCDIN3D, FERRY3, TRIM32, PPID, BBS10, WDCP, LZIC, KMT5B, KLHL12, ZNF28

Transcription factor: ZNF879 (zinc finger protein 879)
